Relations of Homo sapiens ZIC4 in MSigDB transcription factor motif sets, through Pathway Commons

ZIC4 has its expression controlled by AR; ATP12A; BPTF; CDX2; CEBPA; CEBPB; CUX1; ESRRA; ETS2; FOXA1; FOXO4; GATA1; GATA4; GFI1; HMGA1; HNF1A; HNF4A; HOXA4; HOXA9; JUN; KAT2B; LEF1; MAFG; MAZ; MECOM.
ZIC4 has its expression controlled by MEF2A; MEIS1; MSX1; MYB; MYOD1; MYOG; NFE2L1; NFE2L2; NKX2-1; NR1H4; NR2F2; NR3C1; ONECUT1; PAX2; PAX4; PBX1; PDX1; PITX2; POU1F1; POU2F1; POU3F1; POU3F2; PPARA; PPARG; REL.
ZIC4 has its expression controlled by RELA; RUNX1; RUNX2; SOX9; SREBF1; TCF3; TCF4; VSX1; ZEB1; ZHX2; ZNF384.